Compound: sulfasalazine
Species: Homo sapiens
Database: DSigDB
Evidence: approved drug, ChEMBL activity

Targets (7):
- HPGD (15-hydroxyprostaglandin dehydrogenase): Potency 15848.9 nM
- CYP2D6 (cytochrome P450 family 2 subfamily D member 6 (gene/pseudogene))
- MAPT (microtubule associated protein tau): Potency 12589.3 nM
- HIF1A (hypoxia inducible factor 1 subunit alpha): Potency 223.9 nM
- CYP1A2 (cytochrome P450 family 1 subfamily A member 2)
- CYP2C9 (cytochrome P450 family 2 subfamily C member 9)
- CYP3A4 (cytochrome P450 family 3 subfamily A member 4)
